Organism: Homo sapiens
Source: Enrichr library DisGeNET
Set type: genes associated with a disease
Resource: https://www.disgenet.org

Genes (874):
NAA10 KCNA3 ITGB1 SERPINB3 IRF7 BAG3 CDK9 UBA7 MIR130A ILK PKLR TYK2 CD1D TAC1 MIR28 CR2 MME IL2RA ALB VLDLR C9 SCARB2 EIF2AK2 DEPDC5 UBE2N
MET PLAAT4 IL1A RPS6KA1 TRAF6 DDX46 TRIM25 SIRPA ERVK-18 AXL KLRB1 PPIP5K1 ACTR2 GJA1 NOS2 RIOK3 KLHL1 CGAS FYB1 SMARCA1 DPYSL5 SSRP1 CD274 PCBP1 TH
RTEL1 CDK15 STIM1 CCN2 EIF2S3 KIR2DS3 ERVK-22 TMEM140 TIRAP IFI6 CTHRC1 TLR4 DNMT3B MIR155 ARTN MAPT FKBP5 IFIT1 PIK3CA ATN1 IARS1 F3 RNASE3 KIR2DL2 MMP9
TNF IFN1@ WNT2B IFNL1 CCL2 LGALS1 IRF8 RAET1E CD81 IFIH1 SOCS1 RNF19A CPVL PAEP KLRK1 ATG14 XRCC1 IFITM1 USP18 CD55 ISG20 F2R RPS6KA2 IL6ST TAP1
HAVCR2 ABCE1 CTSL PROM1 DOCK8 HLA-A ILF3 IL7R STAT4 TLR9 BRD2 ERBB4 ZGLP1 SNCA STAT2 ADAR SYK SERPINE1 SP100 TRAF5 DHX9 WNT9B DDR1 HSPD1 S100B
RPS11 BIRC3 NBR1 SERPING1 IRF2 IL13RA2 S100A9 GEM CDR3 CTTN CD44 MORC3 MASP2 PMS2 MPV17 ITGAM BECN1 LBR FGFR1 PCNA CLEC9A CD14 TLR8 USP25 TRIM21
NR3C1 SRPK2 MOGS MIF TNFRSF4 NFE2L2 PABPC1 GRAP2 EGR1 FCGR2C EMD STAT3 LUM EIF2S2 HRAS CD80 ACE2 SLCO6A1 MT-CO2 DOT1L PAK2 TNFRSF18 FN1 APCS UGT1A7
IFI35 CNOT8 HLA-G POTEF DIRAS1 EIF2AK4 MLANA GSTT1 HLA-DOA PCBP4 GATA2 LRPPRC CD24 CDK16 RRM1 LGALS3 VHL PNRC1 SELE CDKN1B IL11 PDLIM5 IL10 IFNA13 EOMES
GP1BA RUNX2 HLA-C CST3 FOLH1 CCR2 MAP3K14 GLP1R ERVK-19 G6PD MYD88 ISYNA1 ESR2 C20orf181 CXCL1 ERVK-9 MCL1 ZBTB16 RUNX1 GSTM2 MPRIP IL12B PTGS2 CHUK NT5E
ABCC6 RAB5A TRAT1 IFNAR1 APOE ERBB2 NUP62 SRPK1 ITGAE TGFB1 XPO4 IFNG LEPR PVR AIMP2 MST1 AGRP LAMC2 KIR3DL1 GPR84 IL24 SAMHD1 FUT2 MERTK C5
ICAM1 AIP SLC6A12 IRF1 IL6 TALDO1 ANGPTL2 PSAT1 RTL1 APOH CLDN1 HS3ST3B1 TRIM13 RAF1 CALCOCO2 CTLA4 LMLN GSK3B CDKN1A HSPA8 ERVK-2 MYOM2 SH2D3A GABPA PAK3
PSMD4 CD68 EGF MRGPRF S100A8 HSPA14 EIF4E REM1 BCL2 CD300LF RAVER1 CXCR4 SGCB GCM1 BSG IGF2R ANPEP SLURP1 PLD1 VHLL ASZ1 EPHB2 CD34 CXADR TDP2
HDAC1 PNPLA3 RELA RIGI PTEN ERVW-1 KLRC4-KLRK1 SPATA2 PTPA ENPEP IFNA17 LTBR ADSS2 AREG MBL2 CXADRP1 KDM6A KIR2DS2 NOP53 APOB MTTP KIR2DL5A FGFR3 HMOX1 TNFSF13B
RNF26 SLC2A2 DEK MICA ANXA5 DHFR TRIM14 ITGAX CASP8 LINC01194 PPP1R15A SERPINB1 IFNA2 CXCL11 OAS2 RAD18 EPG5 RNU11 SALL4 IFI16 MAGEA3 KIF22 CEACAM5 PRKCSH PON1
NLRP6 CD83 CD86 ATG9A ZFYVE1 WWOX FOXO1 LY9 CXCL10 THOP1 DMD PSMD13 MCM7 CREBBP TRIM44 DDX3X NCR3 TYRO3 TNFSF13 CD4 IL22 CBLL2 GPT REN PRF1
MIR663A AQP3 IRF4 PIK3CG PAG1 IL7 CPE TLR10 ISG15 OAS3 GSTM1 BRD3 CSTF2 CD59 MAVS ERVK-20 RIMS2 USP10 TAP2 CDKN2A SMAD3 TLR3 MBTPS1 PTPN11 ARHGEF5
JAK1 EIF2AK3 P2RY6 LAG3 CDR1 SKP1 FAH REXO1L1P IPO7 INPP5D KIR2DS5 NFATC3 STAT1 CD70 KRT20 TACR3 IL33 CASP3 NOD1 GFAP THBS1 HFE JUND TMED2 OPRM1
PML TERT CXCL8 DEFB103A TNPO3 CFTR ARSF CCL3 ADM HSPB1 CXCL9 DNMT1 BID TSLP ERAP2 PPARA PPP1R13L SFTPC CASP1 PRH2 PPIG RNF5 CXCL2 FOS LDLR
SOCS3 CCR3 GTF3A CX3CL1 CORO1A NELFE RAG2 MIR146A IL17A MIR136 BANF1 LSM14A RPL26 FLG NAT2 IL13 DKK3 MSN IL6R DROSHA VIPR1 CLDN7 SLC10A1 ATF2 CDSN
SLC26A4 CCNE2 TP53 CILK1 CYP1A1 HDAC6 SFTPD SH2D1A OCA2 SARS1 CASR TIA1 IL17C TXNDC5 SOX4 ERVK-11 ADGRB1 MIR30A HLA-B PNPLA6 SLC5A5 ABCG2 IRF9 PRKAR1A TRDMT1
GZMB APOL1 PKHD1 GORASP1 DUX4 S11 EIF4G1 SEMA6A TICAM1 DHX58 NPC1 EPO BIK EGFR GNE KIR3DL2 RBM45 IL2 PDCD1 FCGR2B IFITM3 ERVK-12 BTLA ABL1 CYP2B6
MTOR ACSBG1 CD9 CXCL5 MUC5AC MT-CO1 TP53BP1 SQSTM1 AIRE GFI1 DHX16 DAXX INS PTGS1 IFNAR2 PCBP2 F5 SLAMF1 CTNNB1 SRSF1 ORAI1 PDLIM7 IL1B ABCB11 NLRP3
AKR1C4 NCR1 CLCA1 ATP6AP2 SPG7 NR1I3 CYB5R3 ABCC2 PLAT NMRAL1 RPL17 PENK FCN2 KLF6 FEV CCR5 SLC52A2 ARR3 TNFRSF10A TSG101 PWAR1 GLB1 MIR15B CIMAP2 ERVK-6
MSMB SIGMAR1 C5AR1 ATG16L1 HDAC3 NR0B2 SELPLG CDH1 IL32 EPHX1 DNAI2 MIR101-2 SLC11A1 GDF15 FZD7 TAM ATM HVCN1 APOBEC3G MVP JUN TPPP IL10RA RAPH1 MAPK3
NOD2 CYP4F3 ADH1B LEP FOXO3 APRT MST1R KRAS LAMP3 ZC3H12A PTHLH IFNL4 CARD10 TACR1 PIK3CD TNFRSF11B MSH2 MIR196B POLDIP2 CBLIF S100A1 TRBV20OR9-2 PELI1 SPHK2 DEFB103B
MIR338 MRC1 SERPINB4 HCFC2 PSMA7 FOXP3 MIP AKR1B10 MARK2 TBX21 MYC DICER1 F2RL1 SPP1 IRF5 MIR122 KLRG1 HDAC9 MIR223 IL18 FGFR2 SRI STING1 DLL4 NECTIN1
SPARC ICOS KIR2DL5B KIR3DS1 JUNB RAX UTRN TMPRSS13 MCF2L MUL1 EIF2S1 ERN1 KLRC1 MBD2 FOXJ1 SEL1L WDR5 P4HB LRSAM1 IL21 CFH IL4 APC PRNP SULF1
RANBP3 PARP12 FASN NRSN1 HSPA4 PRSS57 MIR21 FBL SLC12A9 PRH1 ATF7IP HLA-DPA1 TRAF3 KIR2DS1 NFKB1 SLC17A5 GSTK1 KIF1B MIR323B NCAM1 DDOST CD27 NAGLU NECTIN4 HAVCR1
AFP WAS EIF4A2 DDX6 FKBP4 VTN EHMT1 CISH SERPINB9 HTR2A MIR29B1 GDNF AGO1 IL17RA CTSB PTPRG IKBKG TGFA PRKN ITGB2 ROBO3 TBK1 USO1 RIPK3 AKT1
HSPB3 FLNB DLL1 TRIM63 CD209 CD200 RBFOX2 DPP4 VDR MAPK1 SYCE1L NUP98 ZFP36 MIR29B2 SLC22A8 MIR24-1 DUSP1 CIB1 CRP TRIM69 FOXC1 NLRP2 AICDA AHSA1 ERAP1
ACKR1 SYT1 DHDH CHEK1 PPM1A ITIH4 CAPG PRDM1 CCL5 RUNX1T1 PIK3R2 KLK3 MIR485 CHP1 CEBPB RPS15 TREX1 MDM2 PPARG MX1 PURA OBP2A PAIP2 CD99 C3
HLA-DRB1 GCG LSAMP PBK CD300A HLA-DPB1 CRK SP140 PRKACG TNFRSF10B TLR2 MARCHF1 ITK SMOC1 CSF2 CYP2D6 FAS NFKBIA RN7SL263P NUP153 VIP FOSB HSPA5 CIITA KHDRBS1
AKR1B1 FGF13 REL MAPK14 VCAM1 AIM2 HSPB2 ESR1 TNFRSF9 IFNA1 NR1I2 MS4A1 IVNS1ABP HGF TNFSF10 SCT TIAL1 NXF1 RPS6KA3 THBD GLS FBP1 DDX56 FCGR3B OAS1
IER3 OXTR SLC27A4 LGALS9 TMPRSS2 MUM1 TMSB4X FGF2 PDIK1L PIK3CB MAPK8 CD19 TRIM5 IL23A IFNB1 SMPD1 PPIA TMBIM4 WNK1 TAPBP CD74 CD46 TLR7 IRF3 IL21R
CD28 OPN1LW TIMELESS TLK1 CDK2 RXRA VEGFA IFNL3 RMRP TPI1 HMGB1 IL15 SEC14L2 CREB1 ZMYND10 FGL2 RNASEL TGM2 PAX6 TNFRSF8 NBN ACTB FCGR3A GPR183

Set: Virus Diseases
